Relations of Homo sapiens SNAPC5 in MSigDB transcription factor motif sets, through Pathway Commons

SNAPC5 has its expression controlled by CREB1.